# regulation of post-embryonic development (GO:0048580)

Organism: Caenorhabditis elegans
Source: WormEnrichr library GO Biological Process AutoRIF
Set type: genes linked to the term through PubMed papers that mention both

Genes (86):
- acn-1 (Inactive angiotensin-converting enzyme-related protein)
- air-2 (Aurora/IPL1-related protein kinase 2)
- apl-1 (Amyloid-beta-like protein)
- arl-1 (ADP-ribosylation factor-like protein 1)
- bli-3 (Dual oxidase 1)
- blmp-1 (B lymphocyte-induced maturation protein 1 homolog)
- ccep-290 (uncharacterized protein)
- cdc-42 (Cell division control protein 42 homolog)
- cki-1 (Cyclin-dependent kinase inhibitor 1)
- cki-2 (Cyclin-dependent kinase inhibitor domain-containing protein)
- col-12 (Cuticle collagen 12)
- cpl-1 (Cathepsin L-like)
- cyn-3 (Peptidyl-prolyl cis-trans isomerase 3)
- daf-12 (Nuclear hormone receptor HR3;Nuclear hormone receptor family member daf-12)
- daf-16 (Forkhead box protein O)
- daf-18 (Phosphatidylinositol 3,4,5-trisphosphate 3-phosphatase and dual-specificity protein phosphatase daf-18)
- daf-2 (Insulin-like receptor subunit beta;Protein kinase domain-containing protein;receptor protein-tyrosine kinase)
- daf-28 (uncharacterized protein)
- daf-36 (Cholesterol 7-desaturase)
- daf-7 (Dauer larva development regulatory growth factor daf-7)
- dbl-1 (Protein dbl-1)
- dmd-3 (Doublesex- and mab-3-related transcription factor dmd-3)
- dpy-11 (Thioredoxin-related transmembrane protein 1)
- dpy-13 (Cuticle collagen dpy-13)
- dpy-18 (Prolyl 4-hydroxylase subunit alpha-1)
- duox-2 (NAD(P)H oxidase (H2O2-forming))
- egl-18 (Putative transcription factor egl-18)
- egl-5 (Homeobox protein egl-5)
- elt-1 (GATA-type domain-containing protein;Transcription factor elt-1)
- elt-6 (Transcription factor elt-6)
- elt-7 (Transcription factor elt-7)
- eng-1 (mannosyl-glycoprotein endo-beta-N-acetylglucosaminidase)
- fos-1 (Transcription factor fos-1)
- ftn-1 (Ferritin)
- ftn-2 (Ferritin)
- glp-4 (Valine--tRNA ligase)
- gly-12 (Alpha-1,3-mannosyl-glycoprotein 2-beta-N-acetylglucosaminyltransferase)
- gly-13 (Putative alpha-1,3-mannosyl-glycoprotein 2-beta-N-acetylglucosaminyltransferase)
- gly-14 (Alpha-1,3-mannosyl-glycoprotein 2-beta-N-acetylglucosaminyltransferase)
- hbl-1 (C2H2-type domain-containing protein;Hunchback-like protein)
- hif-1 (Hypoxia-inducible factor 1;PAS domain-containing protein)
- hlh-28 (BHLH domain-containing protein)
- hlh-29 (BHLH domain-containing protein)
- hlh-30 (Helix-loop-helix protein 30)
- hpl-1 (Chromobox protein homolog hpl-1)
- hpl-2 (Chromobox protein homolog hpl-2)
- ins-4 (putative insulin-like peptide beta-type 1)
- ins-6 (putative insulin-like peptide beta-type 5)
- let-60 (Ras protein let-60)
- lin-12 (lin-12/Notch intracellular domain)
- lin-14 (Protein lin-14)
- lin-28 (Protein lin-28)
- lin-35 (Retinoblastoma-like protein homolog lin-35)
- lin-41 (Protein lin-41)
- lin-42 (PAS domain-containing protein;Period protein homolog lin-42)
- lin-48 (Transcription factor ovo-like homolog lin-48)
- lon-8 (Protein lon-8)
- mab-3 (Protein male abnormal 3)
- mab-9 (T-box protein 12)
- mdf-1 (uncharacterized protein)
- mdf-2 (HORMA domain-containing protein;Mitotic spindle assembly checkpoint protein MAD2A)
- mdl-1 (Mad-like protein 1)
- mig-17 (Metalloprotease mig-17)
- mig-6 (Papilin)
- mlt-7 (Peroxidase mlt-7 light chain)
- mxl-1 (Max-like protein 1)
- nhr-23 (Nuclear hormone receptor family member nhr-23)
- nhr-25 (Nuclear hormone receptor family member nhr-25)
- nmy-1 (Myosin-11)
- nmy-2 (Myosin-11)
- nob-1 (Homeobox protein nob-1)
- pha-4 (Defective pharyngeal development protein 4)
- php-3 (Homeobox protein php-3)
- pkc-1 (Protein kinase C;Protein kinase C-like 1B)
- prx-5 (TPR_REGION domain-containing protein)
- ref-1 (Regulator of fusion ref-1)
- rme-8 (J domain-containing protein)
- ser-1 (G-protein coupled receptors family 1 profile domain-containing protein)
- tat-2 (Phospholipid-transporting ATPase)
- tbg-1 (Tubulin gamma chain)
- unc-55 (Nuclear hormone receptor unc-55)
- unc-63 (Acetylcholine receptor subunit alpha-type unc-63)
- unc-85 (putative histone chaperone asf-1)
- vab-3 (Paired box protein 6 homolog)
- zmp-1 (Matrix metalloproteinase-A)
- zmp-2 (Matrix metalloproteinase-B)
